HCC1395
Homo sapiens, Enrichr library DepMap WG CRISPR Screens Broad CellLines 2019

Set type: genes whose CRISPR knockout reduces the fitness of a cancer cell line
Resource: https://depmap.org/

Genes (369):
OPA1, MTRF1L, WDR83OS, TEPSIN, ARID2, TEFM, TPM4, KPNA6, YTHDF2, HSD11B1L, EML2-AS1, COQ7, PRAMEF5, APC, KIF2C, FAAP100, ATIC, IMPACT, MRPS30, CCNL2, MAP3K7, PDS5A, USE1, CIP2A, CCDC12,
SPAG5, DNMT1, GPHRA, METTL23, ELOF1, MSRB1, DNAJB12, TLCD1, GPC2, TXNL1, RIF1, SPTSSA, TMED10, NSRP1, LYRM2, KHDC4, NCOA4, PYCR1, CSH2, STN1, XRCC1, KIAA1143, NFATC2IP, NUP50, SCNM1,
RBSN, LUZP1, TIGD1, UBE2S, CHTF18, NDUFB7, ZNF696, SLC35G6, NEMF, CWC25, BRD8, SOX9, EP300, KIF15, TMEM127, GLI4, RAB1B, NAGPA, UBE2J2, PFKFB4, VPS54, MRPS18C, RBX1, UBE2C, ASPM,
USP19, PSPC1, DIAPH1, H2BC18, FLII, KIF18B, MECR, RGPD4, LCN6, OXA1L, ATP5PB, ATXN7L3, LENG1, JUNB, SLBP, POM121C, C19orf25, MZT2A, C1orf74, ZFR, HCRTR1, OSBP, DEXI, EXT2, EAF1,
PRKCSH, C8orf33, UTP6, GNG13, DPF2, NISCH, THUMPD1, NUP58, SDHAF1, KDSR, SPACDR, ASH2L, CAMLG, DPPA2, TBP, SCAF4, KRTAP21-1, GTF3C3, CHTOP, RPL26L1, CLK2, FRG1, ATP5PF, SIVA1, C17orf58,
BCCIP, UQCC4, RAD1, CDK12, YPEL1, DNAJA1, TYMS, UBE3D, ENSA, FECH, RAC3, MYCBP, CTDNEP1, ANKS6, MAP2K7, POLQ, CRIPT, EXT1, GPATCH1, FAM219A, FZR1, SLC16A5, UGP2, C3orf38, RANBP1,
UBE2O, ATP5F1A, SMARCC1, TAPT1, SLC1A5, MED31, POM121, TMEM167A, ZFR2, POC1A, SCYL1, HSPA8, DDX19B, TRMT6, MRPS28, NUDT16L1, PIGH, LMTK1, LRRC45, ZNF593, LSM10, MBD3L2, SUCO, NSUN4, OR7G3,
RHOA, GNPNAT1, H2BC3, RNASEH2A, HCFC1R1, TREML2, VPS4A, ICMT, PRPF39, TFAP4, DROSHA, LTB4R2, UBIAD1, MRPS2, BRMS1, BAIAP3, RPIA, MAP3K11, IMPA2, MICOS13, FUBP1, HAUS2, TMEM39B, GTF2I, DSCC1,
CENPF, SERF2, TM7SF2, ASF1A, RELA, LMNA, PDCL, LIG1, NKX2-5, GON4L, CHP1, PTTG1, VPS72, RAB11A, ATP1B3, AARD, PEF1, LIN52, NDUFB3, LIMS1, DOCK6, USH1G, RBM4, CBLN1, CTXN1,
TXN2, CEP68, RMI2, TVP23C, LCN8, MED27, SGO2, HS6ST1, SREK1, SLX9, TRNP1, TMEM240, SMIM7, DPPA5, TRNAU1AP, LIG3, WDR83, GDE1, CTDSPL2, USP14, TRAF2, PRCC, FOXL2, H2BC10, OGFOD1,
NBPF15, RNF139, RBFA, GTF2F1, PGM3, PARN, HNRNPA0, COQ5, TIAL1, EAPP, ZNF133, WDTC1, SAP130, PFDN4, MCM10, H2BC15, SYVN1, LIN54, CCDC144A, TRMT10C, H2AC18, MAPKAP1, COX6B1, TSSK4, TMEM82,
CAB39, OR4N2, CCDC137, ASB6, UXS1, TRIP13, CCDC144NL, GZMH, ATP5MG, KIF20B, FBXW11, CASTOR3P, ESPN, SNAP29, ZNF335, BOLA2, C1orf52, TSLIG1, SEPTIN9, IFNLR1, NDUFS3, MCRS1, CENPP, RNF31, ERCC4,
PPP4R1, PSMD9, SPDYE1, RNASEH2B, MYL6, XYLT2, CCR5, RNF123, TNFRSF12A, PTAR1, WRAP53, VPS16, ATP2C1, ADCY3, KPNA2, CDCA3, ABCG1, SLC35B2, KIF20A, PTMA, ANKRD11, ATP5PO, NAPRT, EIF3J, NBL1,
CEP55, SUDS3, TXNDC17, OVCA2, RAB18, CCDC43, UAP1, BTF3, COG6, BLOC1S3, COA5, ARF6, LURAP1, HNRNPCL1, GFPT1, RHPN1, RFC1, CYP4F11, ARHGEF7, ASF1B, MARCHF5, WDR48, TRAPPC2L, NDUFS1, MTRFR,
PCDHA4, STRA13, COPS9, COX19, DCDC2B, TEF, DHX29, VPS45, DTD2, DHFR2, UPF3A, RFK, API5, MAD2L1BP, CEP97, INO80B, SLC33A1, MRPL1, GEMIN2
